Allyl sulfide
Homo sapiens, DSigDB

Evidence: text mining of abstracts

Genes named with it (14):
- CYGB (cytoglobin): PMID 21136596, 24373582, 20170704, 23749193, 24753821, 24929095
- HMOX1 (heme oxygenase 1): PMID 21147075, 24489685, 24489685, 23453443, 24508058, 24508058
- BCL2 (BCL2 apoptosis regulator): PMID 22196859, 20219414, 23163853, 22578287, 22981381, 23530650
- CASP3 (caspase 3): PMID 23139364, 22196859, 20219414, 23163853, 21424116, 21916706
- INS (insulin): PMID 21930012, 22137902, 23662381, 23569923, 23426539, 24716126
- CYP2C8 (cytochrome P450 family 2 subfamily C member 8): PMID 22357518, 24373582, 22138249, 22867114, 20170704, 23843878
- AKR1B1 (aldo-keto reductase family 1 member B): PMID 22506106, 23352969, 22335156, 21388699, 23352848, 20116195
- IL6 (interleukin 6): PMID 21792366, 23656969, 24922637, 24508058, 24051194
- SLC7A1 (solute carrier family 7 member 1): PMID 21288705, 24929095, 21731199, 20370453, 24250517, 22118872
- TP53 (tumor protein p53): PMID 21424116, 23530650, 20459099, 21535167, 22860996
- HEBP1 (heme binding protein 1): PMID 24489685, 22467307, 22118872, 23453443, 24771067
- MAPK3 (mitogen-activated protein kinase 3): PMID 19904760, 21443920, 23811270, 21695758, 21792366, 21792366
- TNF (tumor necrosis factor): PMID 24595942, 22138247, 24922637, 24415531, 24415531, 20116195
- CYCS (cytochrome c, somatic): PMID 20219414, 21424116, 23530650, 22960305, 22519436
